# ARHGAP35 (Rho GTPase activating protein 35)

Organism: Homo sapiens
Source: ChIP-Atlas target genes
Method: ChIP-seq peaks within 1 kb of the transcription start site, averaged over public experiments; at most 1,000 genes are listed

Genes ranked by mean peak score (1000):
NPAS4, WDR74, CDK12, IQSEC3, DENR, XKR7, HNRNPA2B1, CBX3, CDC5L, PRDX1, PSMD5, SIRT4, ERCC6L2, RPS11, TUBGCP5, POLDIP3, PPP4R3B, MAPK14, TMEM18, IREB2, ASXL1, PTPN4, TMEM209, NCOA4, ERGIC2,
STRIP1, RPL12, LRSAM1, MARCHF7, HNRNPH3, PBLD, QRICH1, ANKFY1, BTBD10, TIPIN, STXBP4, COX11, ARF3, SRSF10, SLC25A11, RNF167, LUC7L2, NCAPG, NOP14, GRK4, XPC, LSM3, PAXBP1, TTI2, RPS19,
MAP2K2, SMG5, COASY, TAOK1, HTR5A, MICOS10-NBL1, MICOS10, ZBED11, RPL10A, CELSR3, RAB37, MTRNR2L2, CPLX2, C12orf57, GPATCH3, GLRA1, RPL17-C18orf32, RPL17, FAM135A, NUDT3, CCT8, CHGB, NFYC, TAS1R1, NOL9,
C6orf89, STYXL1, NAA38, CYB5D1, DRC4, SEPTIN7, SLC39A10, PUF60, L1CAM, ATF7-NPFF, ATF7, SUPT5H, EPC2, RFC5, MPC2, DCAF6, RPS7, COX7B, CHAF1A, CEP350, RPS6, SKA3, MRPL57, TSPYL6, SRCAP,
LOC730183, MFSD12, DARS1, DMXL1, MBTPS1, RANBP3, COQ9, CIAPIN1, ATF2, MAD1L1, SPPL3, YIPF3, POLR1C, TTC23, LRRC28, RC3H2, ALDH18A1, COPB2, EIF5, FUBP1, DNAJB4, BARHL1, WDR77, ATP5PB, MTRNR2L8,
ZZZ3, NTSR2, UBE2D3, INSM2, CAND1, SEC62, INKA2, DDX20, AURKAIP1, THAP1, EIF4A3, GPBP1, SNAP25, HERC1, USP54, NRBF2, LTV1, NOL11, GORASP2, TMCO1, PHF12, RBM15, DDX17, GPR137, SUGP1,
MAU2, HEMK2, ETFA, EPHA10, DNAJC27, ZNF346, WDR73, NOP16, HIGD2A, FSIP1, RPS15A, SLC15A4, RAMAC, AHCTF1, AGBL3, FAM76A, GCFC2, CCNC, SCAMP5, MMS22L, MAPK8IP2, LHFPL5, SHPRH, BAD, UHRF2,
AGA, SPRTN, EXOC8, JOSD2, HBQ1, KATNA1, MATR3, TRAPPC2, OFD1, VMAC, NDUFA11, KIAA1191, IFRD1, MED1, KDM3A, AKAP11, ZNF219, DCTN2, NAA35, PCNA, RPS28, PTPRS, NDUFA7, SMG7, TTC32,
TMEM183A, RBM26, HECTD1, PMS2, AIMP2, SNX5, MGME1, ABCC6, CSDE1, SPATC1L, HPCA, TGOLN2, HSBP1, PET117, KAT14, TMEM106B, WDTC1, ADNP, POLR2J3, MRPS18C, HELQ, RPL7A, MED22, ZNF317, RABGGTA,
SEC22C, ACTR3C, HASPIN, ASH2L, RAB33B, MAK16, CCDC92B, LEMD3, ADARB1, WDR27, C6orf120, ANKRD36C, OGDHL, NANP, DTD2, MRPS14, STK25, SRP19, MICU2, ANKRD13C, SLC7A6OS, PRMT7, HEATR5A, NPPB, SF1,
TRIM44, RPS15, SRRT, IKZF3, ZFP91, NKTR, LPXN, LRRC59, ZNF582, RPL23A, WDR6, AZU1, KPNA2, THAP7, SLC12A2, VPS16, PCED1A, MTMR8, HES3, GINS1, TM9SF1, ZFC3H1, THAP2, AGL, DBR1,
PLEKHM3, NBPF1, ANKRD36, TARDBP, POLE4, DNTTIP2, UPF3B, KIN, KCNK12, ATP5F1C, POP7, TAB3, STX16, SPOP, DDX1, MRPS7, GGA3, THUMPD2, MED23, DHX37, EVI5, HSPA4, INTS13, FGFR1OP2, RNPC3,
BRD7, MAP10, GRWD1, PGRMC2, BCAS3, C5orf24, SNRPB, HDAC4, CDK5RAP1, RPS3A, H4C11, SLC25A10, SRSF6, RIMBP3C, RIMBP3B, ECHS1, RBPJ, RPGRIP1L, RBM28, MAGEA6, FTO, WDR36, SMARCA5, SLC39A7, RXRB,
RPL27A, CHRNB2, ZFP1, SCFD1, RMND5A, NUP214, UBE2Q1, CDC20, SMNDC1, ZNF850, E2F6, FASTKD2, CREBZF, DHRS4L2, YOD1, PFKFB2, AIP, ZNF337, H4C12, NOL7, LUC7L, RSL1D1, ODC1, FANCL, USP14,
ZNF414, VRK2, PYURF, PIGY, PDRG1, HERC3, DHDDS, ZCCHC7, WASHC2C, PSMD3, TRIP4, C14orf119, ACIN1, TRMT2A, RANBP1, ZNF286A, SLC25A21, TINF2, ZCCHC24, METTL9, DNAJC6, SAV1, HDAC2, KAT5, DPY19L4,
MOB4, PSMD9, HPD, CDIP1, THADA, PEX3, ADAT2, SLC25A25, RFC1, NAIF1, MMP24, WTAP, SOD2, PMF1-BGLAP, PMF1, FAM177A1, NUCLEOLIN, CDCA7, BRMS1L, AATF, USP53, SRRM3, GTF3C3, C1orf74, CERS6,
STMN3, COPS8, ATAD3A, CMTR2, SSR4, IDH3G, EIF2S2, ZC3H6, MRPL38, EIF4G2, ZNF248, NRL, EFHC1, DCAF11, UNC80, SNF8, SLC13A3, POLR2E, ABCC10, SCGN, BZW1, TIGD1, EIF4E2, TUBGCP3, G2E3,
PTP4A2, PHF3, MIPOL1, ABI1, NHLRC1, MSL2, USPL1, RNASEH1, HMGB1, ZFYVE27, RPL26, KANSL3, CPQ, ENOSF1, MFSD8, CNPY3, ABHD18, AAR2, ACYP2, ABCB6, RNF130, ZSWIM7, TTC19, MAGEA3, CFL2,
SAYSD1, INTS9, HMBOX1, NSUN3, DHFR2, BCL7B, PRKDC, MCM4, IKZF5, ACADSB, DYNLT2, SPDL1, SMPDL3A, ERMARD, DDX3X, TRIM67, RBSN, ANKRD36B, SNRPB2, PIK3R3, CYB5R4, CNPPD1, CCDC88A, IPO4, TMEM230,
CASC3, ZYG11B, PYCR2, POLR3E, IMP3, FAM227B, DTWD1, ASCC1, ANAPC16, GTF2H2, DCP1A, ATP5F1E, TIMM17A, ANK1, TARS3, EIF1, TAF1D, SLC44A1, PRKRA, PJVK, BKGD, SST, ZNG1E, ZNG1C, ATIC,
ANKEF1, ANAPC11, ALYREF, TMEM248, RWDD1, PGBD5, MARCHF4, EAPP, MRPS31, MFF, CFDP1, AARS2, GTF2H2C_2, MAGEA12, CSAG1, PTDSS1, MTERF3, VDAC3, HDDC2, GOSR2, NSFL1C, LIN7C, LAMP1, ADAT1, MAVS,
PPP1R3C, MRPL21, IGHMBP2, SLC25A13, PPIL2, H4C3, COPS7B, CD2AP, SVOP, RPL5, GRM1, ARL6IP1, ADI1, SCRT1, RBM12, CPNE1, MTF2, THOC3, TASOR, SNRPC, PCK2, NCOA5, LCLAT1, TSEN15, LRRC58,
SURF6, SEC23A, EPM2A, CPPED1, CENPA, SLC25A4, MYH7B, GSS, NHEJ1, DUS2, DDX28, CHRM4, SAP18, CISD1, TTPAL, RANBP2, CDK5RAP3, ZNF391, TMEM186, REX1BD, PMM2, PSMD6, SLC12A5, MRPS5, CRKL,
AP3S2, AGPS, VPS29, RAD9B, PMVK, COPS7A, USP4, TCAIM, OXA1L, TRPC4AP, NEURL2, GTF3A, CTSA, RAD50, CTNNB1, PHF1, HSP90AB1, CCT2, C17orf75, WDR35, RPL31, R3HCC1, MSH6, MRPL3, LMCD1,
CSE1L, CHGA, RPS2, ANKAR, GFPT1, CRNKL1, CFAP61, SMG1, RBM18, NSUN5, MRRF, SMAD2, EXD1, CHP1, ZNF473, VRK3, DUS3L, ACTR5, GCA, C16orf46, STX18, LDHA, GINS3, ASNSD1, ASDURF,
SRSF1, RTEL1, HSPE1-MOB4, HSPE1, HSPD1, GAGE2C, GAGE2B, GAGE2A, CKLF-CMTM1, CKLF, LOC112694756, CRH, VGF, SLBP, SCRT2, MRPL44, LATS1, RSPH3, DNAJA1, APTX, MTR, LRP6, KRI1, XKR9, UTP11,
PSMD12, LACTB2, DYRK4, THUMPD1, HNF4G, H4C15, H4C14, TSEN54, RBL1, MIA2, LDAH, DHX40, CASKIN2, ZBTB2, MNAT1, MAP3K7, ITPRID2, ZSCAN30, UCKL1, RDH14, SUGP2, MRPL17, GABARAP, C6orf136, ARMC6,
ACAD9, PTPRN, ESYT3, CUL5, TASP1, RTF2, IDH3B, GOPC, GMCL1, TFG, SF3A3, PMS1, ORMDL1, ADGRG1, TMEM242, CUL3, STK4, SPSB1, MED31, C17orf100, ABCA3, SLC39A3, SGF29, INTS12, GSTCD,
EFTUD2, CLTC, DNAAF19, ZNF644, PSMD14, PNPO, TENT4A, STAT1, AKAP1, ZNF614, ROMO1, NFS1, ADGRG6, SMAD5, USP42, SRSF2, NDUFAF1, MTIF2, MFSD11, KCTD13, THNSL1, PLK5, PCNX4, NMRAL1, HMOX2,
DHRS4, AHI1, UFL1, NUP54, NUBP1, EBAG9, CCNL1, ACBD6, VARS2, FANCD2, DNAJA2, COX18, COMMD1, RGPD8, RGPD6, RGPD5, TMEM41A, TOMM34, TOMM22, HPS5, GTF2H1, FBXO33, TRMT6, TMSB10, RPL37A,
MCM8, ATRN, SERINC3, TRIM26, RAB5B, EZH1, IMMT, RPTOR, PIGU, EFCAB13, CCT4, BMS1, IFT70A, LSM8, ZWILCH, SPACA6, RPL4, PIGF, GATAD2A, ERLIN1, CRIPT, CCDC77, ZYG11A, SETDB2, PFDN4,
KCTD2, CAB39L, ATP5PD, ZNF783, SPC25, RABL2B, C10orf88, AP3B2, RBBP6, POLR1B, NME6, ECE1, TEFM, STARD4, XYLB, STT3B, RRN3, CD320, SLC35F5, SLC24A1, RBBP9, INTS14, HMGA1, GZF1, GEMIN2,
EIF2B3, EHD1, ALKBH3, VTA1, ORC2, NMBR, HM13, EIF3C, EFHD1, ZGPAT, WDR33, TMX3, RAE1, FTCDNL1, COG7, CCDC102B, BBS5, ARFRP1, ZNF136, NUF2, ID1, SECISBP2L, NUDT1, MRM2, L3HYPDH,
JKAMP, CCDC66, ZNF843, ZNF23, TRAF6, SRP54, RAG1, MRPL39, DDX18, MFAP3, FAM114A2, EXOSC6, EIF2D, SLC35H1, SULT6B1, SECISBP2, PHF10, NAGK, MBIP, HEXA, CEBPZOS, ZFR, WDR89, TBL3, PSMA6,
PLLP, PHF20, NAE1, MMAA, MAT2A, IPO7, FGFBP3, ATR, TSLIG1, RBBP4, PAQR4, NUDT2, NOP9, KIF24, ERCC4, DHRS1, USP17L18, USP17L11, PTGES3, MPV17L, APPBP2, WDSUB1, SARAF, PSMF1, ZBTB45,
TMEM169, PSMD8, PECR, MRS2, ETAA1, AMMECR1L, THTPA, SMC1A, SAXO1, RRAGA, RIBC1, MSANTD2, ITGB3BP, FOXN2, EFCAB7, CC2D1A, BRME1, ANO10, ABHD5, ZNF180, TMEM14B, RAB4A, PPARD, COL6A1, UTP18,
STAU1, SAR1B, PUM2, PPP1R3D, MBTD1, LSM2, HACE1, FAM217B, DDX27, ZFP64, TM2D3, PWP1, XRN2, RETREG2, NOC3L, NME1-NME2, NME1, DHRS4L1, RABGEF1, NT5DC1, FOXJ3, FITM2, PGCKA1, ACSL3, TRIM27,
SNRPE, MSH5, MRTFB, MRPS26, MPHOSPH10, MCEE, TMA16, SLX1B, SLX1A, RPP38, POLR2D, BOLA2B, BOLA2, WFDC3, SLC40A1, REL, PSMB2, PHF19, ITFG2, IST1, DNTTIP1, TAF3, PDXDC1, HERPUD1, DNAJC10,
TMEM181, PDE1C, NDUFAF5, ESF1, ELOVL1, PDP2, FMNL3, EXOC2, CEP126, BCLAF1, TXNDC15, NT5C, ISOC1, CLK1, TUBD1, TUBB2A, TM9SF4, RPS6KB1, NDUFA2, NAA20, IK, EXOSC10, EIF3CL, AP5S1, TRDMT1,
TBC1D13, RPAP2, MRPL58, GLMN, XPO5, UGGT1, TMX4, POLH, MRPS30, TSLIG3B, TSN, SNX6, SKP1, SEZ6L2, RAD23B, PLAG1, PARP4, NDUFS7, MRPL19, GMNN, CHCHD7, C15orf61, ASPHD1, ZNF621, MAGEF1
